# SNU1033

Organism: Homo sapiens
Source: Harmonizome dataset CCLE Cell Line Gene Mutation Profiles
Set type: cell line
Association: gene-cell line associations by mutation of gene in cell line
Measurement: gene mutation by hybrid capture sequencing

cell line derived from large_intestine (Cancer Cell Line Encyclopedia)

Genes (76):
- AAK1 (AP2 associated kinase 1)
- ADAM28 (ADAM metallopeptidase domain 28)
- ADGRG4 (adhesion G protein-coupled receptor G4)
- AKAP12 (A-kinase anchoring protein 12)
- AKAP9 (A-kinase anchoring protein 9)
- AKT3 (AKT serine/threonine kinase 3)
- ALPK1 (alpha kinase 1)
- ALPK2 (alpha kinase 2)
- APC (APC regulator of Wnt signaling pathway)
- ARNT (aryl hydrocarbon receptor nuclear translocator)
- ATM (ATM serine/threonine kinase)
- AURKC (aurora kinase C)
- BAG4 (BAG cochaperone 4)
- CACNB2 (calcium voltage-gated channel auxiliary subunit beta 2)
- CCNT1 (cyclin T1)
- CDH2 (cadherin 2)
- CDK11B (cyclin dependent kinase 11B)
- CEP43 (centrosomal protein 43)
- CHD1 (chromodomain helicase DNA binding protein 1)
- CLTCL1 (clathrin heavy chain like 1)
- CTBP1 (C-terminal binding protein 1)
- CXCL12 (C-X-C motif chemokine ligand 12)
- EDN1 (endothelin 1)
- EGF (epidermal growth factor)
- EIF2AK1 (eukaryotic translation initiation factor 2 alpha kinase 1)
- EPHA6 (EPH receptor A6)
- ERBB4 (erb-b2 receptor tyrosine kinase 4)
- ERCC2 (ERCC excision repair 2, TFIIH core complex helicase subunit)
- FLNB (filamin B)
- FN1 (fibronectin 1)
- GOPC (golgi associated PDZ and coiled-coil motif containing)
- GRAMD1B (GRAM domain containing 1B)
- GRIA3 (glutamate ionotropic receptor AMPA type subunit 3)
- GUCY2C (guanylate cyclase 2C)
- HDAC2 (histone deacetylase 2)
- ILK (integrin linked kinase)
- ITGA7 (integrin subunit alpha 7)
- ITGB1 (integrin subunit beta 1)
- ITPR2 (inositol 1,4,5-trisphosphate receptor type 2)
- KMT2A (lysine methyltransferase 2A)
- KRAS (KRas proto-oncogene, GTPase)
- MAML3 (mastermind like transcriptional coactivator 3)
- MAP3K14 (mitogen-activated protein kinase kinase kinase 14)
- MAST2 (microtubule associated serine/threonine kinase 2)
- MELK (maternal embryonic leucine zipper kinase)
- MLLT3 (MLLT3 super elongation complex subunit)
- MYBL2 (MYB proto-oncogene like 2)
- MYLK (myosin light chain kinase)
- NCAM1 (neural cell adhesion molecule 1)
- NEK3 (NIMA related kinase 3)
- NPR1 (natriuretic peptide receptor 1)
- NR1H2 (nuclear receptor subfamily 1 group H member 2)
- NSD1 (nuclear receptor binding SET domain protein 1)
- OBSCN (obscurin, cytoskeletal calmodulin and titin-interacting RhoGEF)
- PAX3 (paired box 3)
- PCDH15 (protocadherin related 15)
- PCM1 (pericentriolar material 1)
- PDE4DIP (phosphodiesterase 4D interacting protein)
- PLK3 (polo like kinase 3)
- PLPP5 (phospholipid phosphatase 5)
- PRKDC (protein kinase, DNA-activated, catalytic subunit)
- RECQL4 (RecQ like helicase 4)
- RIMS2 (regulating synaptic membrane exocytosis 2)
- SMC2 (structural maintenance of chromosomes 2)
- SP140 (SP140 nuclear body protein)
- SRPK1 (SRSF protein kinase 1)
- STAG3 (STAG3 cohesin complex component)
- STK17B (serine/threonine kinase 17b)
- SULF2 (sulfatase 2)
- TMEM123 (transmembrane protein 123)
- TNN (tenascin N)
- TP53 (tumor protein p53)
- TP53RK (TP53 regulating kinase)
- TTN (titin)
- UNC13C (unc-13 homolog C)
- VEGFC (vascular endothelial growth factor C)
